pyrimidine metabolic pathway
Homo sapiens, Rat Genome Database Pathway Ontology annotations

Those metabolic reactions involved in the synthesis, utilization and/or degradation of pyrimidines. Cytosine, thymine and uracil - the nucleobases found in nucleic acids, are pyrimidine derivatives.

Identifier: PW:0000032
Parent terms: is a nucleotide metabolic pathway
Child terms with annotated genes: pyrimidine biosynthetic pathway (12); pyrimidine degradation pathway (1)
Evidence codes: EXP inferred from experiment; IEA electronic annotation; ISO sequence orthology; ISS sequence or structural similarity

Genes annotated directly (8):
- CTPS1 (CTP synthase 1): EXP from SMPDB
- DHFR (dihydrofolate reductase): ISS PMID:11502523
- DPYD (dihydropyrimidine dehydrogenase): EXP from SMPDB; IEA from KEGG; ISO PMID:7626590
- DPYS (dihydropyrimidinase): EXP from SMPDB; IEA from KEGG; ISO PMID:7626590
- DUT (deoxyuridine triphosphatase): EXP from SMPDB; IEA from KEGG; ISO PMID:3032103
- GDA (guanine deaminase): EXP from SMPDB
- TYMS (thymidylate synthetase): EXP from SMPDB; IEA from KEGG; ISS PMID:9894005
- UPB1 (beta-ureidopropionase 1): EXP from SMPDB; IEA from KEGG; ISO PMID:7626590

Genes annotated directly: EXP from SMPDB; IEA from KEGG (17):
AK3 CAD CANT1 CDA CMPK2 DCTD DHODH ITPA NME6 NT5C2 RRM2 RRM2B TK1 TYMP UCKL1 UMPS UPP2

Genes annotated directly: IEA from KEGG (77):
- CMPK1 (cytidine/uridine monophosphate kinase 1)
- CTPS2 (CTP synthase 2)
- DCK (deoxycytidine kinase)
- DTYMK (deoxythymidylate kinase)
- ENTPD1 (ectonucleoside triphosphate diphosphohydrolase 1)
- ENTPD3 (ectonucleoside triphosphate diphosphohydrolase 3)
- ENTPD4 (ectonucleoside triphosphate diphosphohydrolase 4)
- ENTPD5 (ectonucleoside triphosphate diphosphohydrolase 5)
- ENTPD6 (ectonucleoside triphosphate diphosphohydrolase 6)
- ENTPD8 (ectonucleoside triphosphate diphosphohydrolase 8)
- NME1 (NME/NM23 nucleoside diphosphate kinase 1)
- NME1-NME2 (NME1-NME2 readthrough)
- NME2 (NME/NM23 nucleoside diphosphate kinase 2)
- NME3 (NME/NM23 nucleoside diphosphate kinase 3)
- NME4 (NME/NM23 nucleoside diphosphate kinase 4)
- NME5 (NME/NM23 family member 5)
- NME7 (NME/NM23 family member 7)
- NT5C (5', 3'-nucleotidase, cytosolic)
- NT5C1A (5'-nucleotidase, cytosolic IA)
- NT5C1B (5'-nucleotidase, cytosolic IB)
- NT5C3A (5'-nucleotidase, cytosolic IIIA)
- NT5E (5'-nucleotidase ecto)
- NT5M (5',3'-nucleotidase, mitochondrial)
- NUDT2 (nudix hydrolase 2)
- PNP (purine nucleoside phosphorylase)
- PNPT1 (polyribonucleotide nucleotidyltransferase 1)
- POLA1 (DNA polymerase alpha 1, catalytic subunit)
- POLA2 (DNA polymerase alpha 2, accessory subunit)
- POLD1 (DNA polymerase delta 1, catalytic subunit)
- POLD2 (DNA polymerase delta 2, accessory subunit)
- POLD3 (DNA polymerase delta 3, accessory subunit)
- POLD4 (DNA polymerase delta 4, accessory subunit)
- POLE (DNA polymerase epsilon, catalytic subunit)
- POLE2 (DNA polymerase epsilon 2, accessory subunit)
- POLE3 (DNA polymerase epsilon 3, accessory subunit)
- POLE4 (DNA polymerase epsilon 4, accessory subunit)
- POLR1A (RNA polymerase I subunit A)
- POLR1B (RNA polymerase I subunit B)
- POLR1C (RNA polymerase I and III subunit C)
- POLR1D (RNA polymerase I and III subunit D)
- POLR1E (RNA polymerase I subunit E)
- POLR1H (RNA polymerase I subunit H)
- POLR2A (RNA polymerase II subunit A)
- POLR2B (RNA polymerase II subunit B)
- POLR2C (RNA polymerase II subunit C)
- POLR2D (RNA polymerase II subunit D)
- POLR2E (RNA polymerase II, I and III subunit E)
- POLR2F (RNA polymerase II, I and III subunit F)
- POLR2G (RNA polymerase II subunit G)
- POLR2H (RNA polymerase II, I and III subunit H)
- POLR2I (RNA polymerase II subunit I)
- POLR2J (RNA polymerase II subunit J)
- POLR2J2 (RNA polymerase II subunit J2)
- POLR2J3 (RNA polymerase II subunit J3)
- POLR2K (RNA polymerase II, I and III subunit K)
- POLR2L (RNA polymerase II, I and III subunit L)
- POLR3A (RNA polymerase III subunit A)
- POLR3B (RNA polymerase III subunit B)
- POLR3C (RNA polymerase III subunit C)
- POLR3D (RNA polymerase III subunit D)
- POLR3E (RNA polymerase III subunit E)
- POLR3F (RNA polymerase III subunit F)
- POLR3G (RNA polymerase III subunit G)
- POLR3GL (RNA polymerase III subunit GL)
- POLR3H (RNA polymerase III subunit H)
- POLR3K (RNA polymerase III subunit K)
- PRIM1 (DNA primase subunit 1)
- PRIM2 (DNA primase subunit 2)
- RRM1 (ribonucleotide reductase catalytic subunit M1)
- TK2 (thymidine kinase 2)
- TXNRD1 (thioredoxin reductase 1)
- TXNRD2 (thioredoxin reductase 2)
- TXNRD3 (thioredoxin reductase 3)
- UCK1 (uridine-cytidine kinase 1)
- UCK2 (uridine-cytidine kinase 2)
- UPP1 (uridine phosphorylase 1)
- UPRT (uracil phosphoribosyltransferase homolog)
